Relations of Homo sapiens SENP7 in MSigDB transcription factor motif sets, through Pathway Commons

SENP7 has its expression controlled by ELK1; MAZ; NRF1.